Organism: Homo sapiens
Source: miEAA, miRTarBase mature

microRNAs (45):
hsa-let-7b-5p, hsa-let-7e-5p, hsa-miR-143-5p, hsa-miR-15a-5p, hsa-miR-15b-5p, hsa-miR-16-5p, hsa-miR-1908-5p, hsa-miR-1909-3p, hsa-miR-195-5p, hsa-miR-28-5p, hsa-miR-3154, hsa-miR-3179, hsa-miR-3180, hsa-miR-3180-3p, hsa-miR-3185, hsa-miR-3196, hsa-miR-3619-3p, hsa-miR-3944-5p, hsa-miR-4271, hsa-miR-4493, hsa-miR-4501, hsa-miR-4504, hsa-miR-4706, hsa-miR-4725-3p, hsa-miR-4749-5p,
hsa-miR-542-3p, hsa-miR-583, hsa-miR-605-3p, hsa-miR-6126, hsa-miR-6132, hsa-miR-663a, hsa-miR-6722-3p, hsa-miR-6732-5p, hsa-miR-6752-5p, hsa-miR-6780b-5p, hsa-miR-6787-5p, hsa-miR-6798-5p, hsa-miR-6805-5p, hsa-miR-6816-5p, hsa-miR-6836-5p, hsa-miR-6842-5p, hsa-miR-708-3p, hsa-miR-7110-5p, hsa-miR-7854-3p, hsa-miR-93-3p

microRNA set: OTUB1
